GO0090399 replicative senescence
Rattus norvegicus, miEAA, miRWalk GO mature

microRNAs (6):
- rno-miR-208a-3p
- rno-miR-30e-5p
- rno-miR-30d-5p
- rno-miR-30b-5p
- rno-miR-30a-5p
- rno-miR-30c-5p
